# RAD51C

Organism: Homo sapiens
Source: miEAA, NPInter mature

microRNAs (67):
hsa-miR-362-3p hsa-miR-3182 hsa-miR-1206 hsa-miR-320c hsa-miR-3142 hsa-miR-767-3p hsa-miR-581 hsa-miR-3173-3p hsa-miR-126-3p hsa-miR-1914-3p hsa-miR-181c-3p hsa-miR-3130-3p hsa-miR-197-3p hsa-miR-190a-5p hsa-miR-499a-3p hsa-miR-552-3p hsa-miR-302a-3p hsa-miR-4307 hsa-miR-15a-3p hsa-miR-2278 hsa-miR-603 hsa-miR-320a-3p hsa-miR-612 hsa-miR-330-3p hsa-miR-9-3p
hsa-miR-190b-5p hsa-miR-217-5p hsa-miR-374a-3p hsa-miR-4289 hsa-miR-500a-3p hsa-miR-181b-3p hsa-miR-329-3p hsa-miR-4255 hsa-miR-609 hsa-miR-320d hsa-miR-320b hsa-miR-1276 hsa-miR-1911-3p hsa-miR-1267 hsa-miR-369-3p hsa-miR-140-3p hsa-miR-34c-3p hsa-miR-4299 hsa-miR-374b-3p hsa-miR-20b-3p hsa-miR-889-3p hsa-miR-485-3p hsa-miR-664a-3p hsa-miR-515-3p hsa-miR-124-3p
hsa-miR-3148 hsa-miR-100-5p hsa-miR-29a-3p hsa-miR-367-3p hsa-miR-448 hsa-miR-599 hsa-miR-153-3p hsa-miR-610 hsa-miR-1224-3p hsa-miR-1260b hsa-miR-1260a hsa-miR-192-3p hsa-miR-548q hsa-miR-502-3p hsa-miR-335-3p hsa-miR-501-3p hsa-miR-513a-3p
